L-allo-threonine aldolase activity
Homo sapiens, Gene Ontology annotations

Catalysis of the reaction: L-allo-threonine = glycine + acetaldehyde.

Identifier: GO:0008732
Synonyms: L-allo-threonine acetaldehyde-lyase activity
Parent terms: is a threonine aldolase activity
Aspect: molecular function
Evidence codes: EXP inferred from experiment; IEA electronic annotation

Genes annotated directly (2):
- SHMT1 (serine hydroxymethyltransferase 1): enables, EXP PMID:38615009; IEA
- SHMT2 (serine hydroxymethyltransferase 2): enables, IEA
